GOBP_REGULATION_OF_NOTCH_SIGNALING_PATHWAY
Mus musculus, MSigDB 2026.2.Mm, GO biological process

regulation of Notch signaling pathway

Exact source: GO:0008593

Members (103):
Bmp2k, Tm2d1, Rhbdf2, Nfkbia, Dll3, Rfng, Cntn6, Galnt11, Gdf2, Prag1, Dlk2, Llgl2, Pofut1, Src, Hey1, Nepro, Hif1an, Ccn3, Epn2, Gata2, Mmp14, Llgl1, Postn, Notch1, Tgfb2,
Itgb1bp1, Dlx2, Enho, Bcl6, Nod2, Aak1, Hey2, Robo2, Fgf10, Tspan5, Jag2, Sox2, Tspan15, Gata5, Ccnc, Hes1, Gdpd5, Egfl7, Adam10, Pdcd10, Dll4, Fbxw7, Kctd10, Dlx1, Mettl3,
Synj2bp, Stat3, Gsx2, Slc35c2, Slc35c1, Robo1, Dtx1, Bmp7, Neurl1a, Dtx3, Bend6, Zmiz1, Arrb1, Ovol2, Mfng, Il6st, Tcim, Dlk1, Mesp1, Trp63, Tm9sf5, Tm2d2, Dicer1, Arrdc1, Rita1,
Lfng, Notch4, Yap1, Yjefn3, Chac1, Nle1, Nrarp, Hes5, Gas2, Mrpl4, Cbfa2t2, Zbtb7a, Cd46, Tspan14, Tm2d3, Lrrk2, Ythdf2, Poglut1, Herc2, Dll1, Srebf2, Wnt1, Jag1, Tspear, Acvrl1,
Kctd1, Kit, Ascl1
